Organism: Homo sapiens
Source: Harmonizome dataset GO Biological Process Annotations 2025
Set type: biological process
Association: gene-biological process associations from curated gene annotations
Measurement: association by literature curation

Genes (28):
- APP (amyloid beta precursor protein)
- BMP4 (bone morphogenetic protein 4)
- ESR1 (estrogen receptor 1)
- HIF1A (hypoxia inducible factor 1 subunit alpha)
- LILRB4 (leukocyte immunoglobulin like receptor B4)
- NCOR1 (nuclear receptor corepressor 1)
- NCOR2 (nuclear receptor corepressor 2)
- NFATC3 (nuclear factor of activated T cells 3)
- NFATC4 (nuclear factor of activated T cells 4)
- NFIB (nuclear factor I B)
- PDGFB (platelet derived growth factor subunit B)
- POU5F1 (POU class 5 homeobox 1)
- PPARA (peroxisome proliferator activated receptor alpha)
- PPARD (peroxisome proliferator activated receptor delta)
- PPARG (peroxisome proliferator activated receptor gamma)
- QKI (QKI, KH domain containing RNA binding)
- RARA (retinoic acid receptor alpha)
- RELA (RELA proto-oncogene, NF-kB subunit)
- REST (RE1 silencing transcription factor)
- SMAD3 (SMAD family member 3)
- SOX9 (SRY-box transcription factor 9)
- SRF (serum response factor)
- TENT2 (terminal nucleotidyltransferase 2)
- TGFB1 (transforming growth factor beta 1)
- TNF (tumor necrosis factor)
- TWIST1 (twist family bHLH transcription factor 1)
- VEGFA (vascular endothelial growth factor A)
- ZNF512B (zinc finger protein 512B)

Gene set: negative regulation of miRNA metabolic process
Link: http://amigo.geneontology.org/amigo/term/GO:2000629
